Organism: Homo sapiens
Source: Harmonizome dataset GeneRIF Biological Term Annotations
Set type: biological term
Association: gene-biological term associations from literature-supported statements describing functions of genes
Measurement: association by literature curation

Genes (20):
ADRB3, AGO1, APOB, ATXN1, AZGP1, COMT, DEFA1, F3, F8, F9, FTL, HLA-DRB1, KCNA5, LDLR, POLB, POMT1, POMT2, SERPINB5, SLC17A5, SLC4A7

Set: replacing
